Organism: Danio rerio
Source: Gene Ontology annotations
Aspect: biological process
Evidence codes: IEA electronic annotation

Genes annotated directly: involved in, IEA (30):
txnrd3, selenou1a, ubiad1, gsto2, pxdn, gpx1b, gpx2, gpx3, gpx4a, cat, nxn, gpx9, gpx1a, gsr, vtg1, selenot1a, alox5ap, tpo, gpx4b, duox, txnrd2.2, epx, selenot2, mpx, gstk1,
gpx8, gstk2, srxn1, ptgs1, ltc4s

Further genes annotated to more specific terms (6):
prdx1, sod3b, cygb2, mb, sod1, cygb1

GO term: cellular oxidant detoxification
Any process carried out at the cellular level that reduces or removes the toxicity superoxide radicals or hydrogen peroxide.
Identifier: GO:0098869
Parent terms: is a cellular detoxification
Child terms with annotated genes: removal of superoxide radicals (6)
